# inviable after spore germination, without cell division, with swollen elongated germ tube and bidirectional cell growth from spore body

Organism: Schizosaccharomyces pombe
Source: PomBase single-locus phenotype annotations

A phenotype in which a spore germinates to produce an elongated germ tube that has a larger diameter and volume than normal, then initiates growth from the opposite end of the spore body, and does not go on to form a viable dividing cell. The cell may undergo one or two rounds of nuclear division, but does not undergo cytokinesis.

Genes whose perturbation gives this phenotype (1):
- cdc12 (cytokinetic formin Cdc12): cdc12::ura4+ (disruption, Null, microscopy) PMID:9105045

Identifier: FYPO:0003968
Synonyms: inviable after spore germination, without cell division, with swollen elongated cell and bidirectional cell growth from spore body; lethal after spore germination, without cell division, with swollen elongated germ tube and bidirectional cell growth from spore body
Parent terms: is a inviable after spore germination, without cell division, with swollen elongated germ tube
